Organism: Homo sapiens
Source: Enrichr library UK Biobank GWAS v1
Set type: genes mapped to variants associated with a trait
Resource: https://www.ukbiobank.ac.uk/tag/gwas/

Genes (527):
ABHD17C ABHD5 ACAN ACO1 ACVR2A ADAMTS14 ADAMTSL3 ADAMTSL4 ADCY3 ADCY5 ADCY9 ADGRB2 ADGRB3 ADGRL2 ADH1B AFF3 AGBL4 AHCY AK5 AKAP6 ALCAM ALPK3 AMBRA1 ANAPC4 ANAPC7
ANKFN1 ANKRD31 ANKS1B ANTXR2 AOC1 AP1S1 APOC1 APOE APOLD1 AR ARFGEF2 ARHGAP20 ARHGEF26 ARHGEF6 ARL15 ARPP21 ASXL3 ATF7IP ATP2B1 ATP5MF-PTCD1 AUTS2 AXIN1 B3GAT1 BARHL2 BBOX1
BCL11B BCL7A BDNF BEND7 BID BMAL1 BNC2 BPTF BRD3 BRSK2 BRWD1 BTD BTNL2 C12orf42 C6orf15 C7orf25 CA8 CACNA1C CACNA2D2 CACUL1 CADM2 CADPS CALCRL CAMKMT CAMTA1
CAPZA1 CARMIL1 CASTOR2 CAVIN4 CCDC171 CCDC85A CCNE1 CDCP1 CDH11 CDH12 CDH13 CDH20 CDH7 CELF1 CELF4 CELSR3 CENPC CENPW CEP192 CGGBP1 CHRDL1 CHRNE CLDN23 CLEC18C CLN3
CLVS1 CNOT6L COBLL1 CPNE4 CRADD CRIPT CRTAC1 CRTC1 CSMD2 CUEDC1 CUX1 CYP2C19 DACT1 DAXX DELEC1 DGKQ DIAPH3 DLEU1 DLG1 DLG4 DMD DMXL2 DNAJC27 DOCK3 DPYD
DSCAM DUSP13B DUSP6 DYRK1A E2F3 EBF1 EBF2 EDA2R EDEM3 EFNA5 EIF3C ENSA EPHA3 ERBB4 ERC2 ESRP1 ETAA1 EYS FAIM2 FAM13A FAM182B FAM193A FAM53B FAM9B FANCL
FBXL17 FBXO33 FHIT FIBCD1 FLT3 FNDC3B FOXJ3 FOXO3 FOXP1 FOXP2 FREM1 FRG1BP FSHB FTO GADD45G GALNT13 GALNT16 GATAD2A GATB GBE1 GGNBP2 GGT7 GIPC2 GIPR GLG1
GNAT2 GNPDA2 GOLGA2 GPR101 GPR137 GPR151 GPR52 GPX1 GRIA1 GRM8 GTPBP2 H2AC6 H2BC6 H4C5 HABP2 HABP4 HIBADH HIVEP1 HIVEP2 HLA-DRA HMGB1 HNF4G HOXC6 HR HRH4
HSD17B10 HSD17B12 HTR1A HTT IGF1R IGF2BP1 IL12RB1 IL1RAPL2 IPO9 IQSEC1 IRS1 ISL1 ITSN2 JAKMIP3 JMJD1C KCNB2 KCNG1 KCNH5 KCNIP4 KCNJ12 KCNK2 KCNMA1 KCNT2 KCTD13 KLC1
KLF14 KLF16 KLF7 KLHL20 KLHL21 KLHL29 LACTBL1 LAMA2 LBH LCORL LEKR1 LINC02898 LINC02911 LINGO1 LINGO2 LMX1B LONRF2 LRFN2 LRMDA LRRC53 LTBP3 LYPLAL1 MAD1L1 MAGI1 MAGI2
MAML3 MAN1A1 MAP2K3 MAP2K5 MAP3K3 MAP6D1 MAST2 MAST3 MC4R MCC MCMDC2 MCTP1 MDGA2 MED27 MEF2C METTL16 METTL4 MFN2 MLLT10 MMS22L MORN3 MSRA MST1R MTCH2 MTIF3
MYPN NBEAL1 NCAM1 NEGR1 NELL1 NEO1 NFAT5 NFIB NIN NINL NLGN1 NMT1 NOC3L NOX3 NPC1 NPIPB6 NR4A2 NRSN1 NRXN1 NRXN3 NSUN3 NTM NUDT12 NUP88 OLA1
OLFM3 OLFM4 OPCML OPTC OR5V1 OSBP2 PACS1 PALS2 PARD3 PARD3B PARP8 PATJ PAX5 PCDH17 PCDH18 PCDH8 PCSK1 PDE11A PDE1C PDE3A PDE4B PDILT PDS5B PDZRN4 PEPD
PHF13 PHF2 PHF20 PIK3C3 PIP4P2 PITPNM2 PKHD1 PKIA PKP4 PLA2G6 PLCH1 PLCH2 PLEKHG3 PML POC5 POM121C POU6F2 PPARG PPP1R21 PPP1R3C PRDM5 PREX1 PRKD1 PRMT2IP PRMT6
PROS1 PRRC2A PRRG3 PRSS50 PSD4 PTBP2 PTCH1 PTPRN2 PURG PWP1 R3HDM1 RANBP17 RASA2 RBFOX1 RBM26 RBMS1 RC3H1 RELN RERE REV3L RFC3 RHOA RIN3 RIT2 RMC1
RPTOR RSRC1 RSU1 RTF1 RTN1 RTN4 RTN4RL1 RUNX1 SATB1 SBF2 SCAND3 SCN2A SCUBE3 SCYL1 SDCCAG8 SEC16B SEMA6C SEMA6D SGCZ SGK1 SGO1 SH2B1 SH3RF3 SHISA4 SHTN1
SIK3 SKAP1 SLC12A2 SLC25A37 SLC2A2 SLC35D2 SLC35E2B SLC38A2 SLC39A8 SLC8A1 SLCO3A1 SLIT2 SLITRK6 SMAD3 SMARCC1 SMARCD2 SMG5 SNRPC SNX11 SNX19 SOS2 SPHKAP SRL SRSF6 SRSF9
SSH2 ST7L STAG1 STAP1 STK24 STOML1 STRN STX1B STXBP6 SYT14 SYT16 TAFA2 TAFA5 TAL1 TCF7L2 TEAD1 TECRL TEX29 TFAP2B THRB TLE1 TMEFF2 TMEM114 TMEM161B TMEM165
TMEM18 TMEM182 TMEM219 TMEM64 TMEM87B TNKS TNRC6A TOM1L1 TOPAZ1 TOX TPTE2 TPX2 TRAF3 TRAM2 TRIB2 TRIM31 TRIM65 TRIM66 TRIP12 TRPS1 TSC2 TSKU TSPAN9 TTC12 TTC3
TTC7A TTLL11 TTLL7 TUBA1B TXNDC9 TYRP1 UBASH3B UBE2E2 UBE2E3 UBN1 UBTF UNC5C UNC79 UPK3B UQCC1 VCAN VEGFA VIT VPS11 VPS45 WDR31 WDR70 WNK1 WSCD2 WWP1
WWP2 XKR6 YARS1 YLPM1 ZBTB16 ZBTB20 ZBTB35 ZBTB7A ZC3H4 ZCCHC12 ZCCHC8 ZDHHC21 ZFHX4 ZFP64 ZGPAT ZHX3 ZIC3 ZMIZ2 ZMYM2 ZNF165 ZNF322 ZNF462 ZNF536 ZNF664 ZNF76
ZNHIT3 ZZEF1

Set: Right leg fat percentage 23111 raw
